# response to nutrient levels (GO:0031667)

Organism: Homo sapiens
Source: miEAA, GO Annotations indirect mature

microRNAs (98):
- hsa-let-7c-5p
- hsa-miR-100-5p
- hsa-miR-101-3p
- hsa-miR-103a-3p
- hsa-miR-107
- hsa-miR-1228-3p
- hsa-miR-1253
- hsa-miR-125a-5p
- hsa-miR-1271-3p
- hsa-miR-128-3p
- hsa-miR-1283
- hsa-miR-130b-3p
- hsa-miR-138-2-3p
- hsa-miR-144-3p
- hsa-miR-145-5p
- hsa-miR-150-5p
- hsa-miR-15a-5p
- hsa-miR-15b-5p
- hsa-miR-16-5p
- hsa-miR-181a-5p
- hsa-miR-181b-5p
- hsa-miR-181c-5p
- hsa-miR-181d-5p
- hsa-miR-192-5p
- hsa-miR-193a-5p
- hsa-miR-195-5p
- hsa-miR-196b-5p
- hsa-miR-199a-3p
- hsa-miR-200c-3p
- hsa-miR-2116-3p
- hsa-miR-214-3p
- hsa-miR-215-5p
- hsa-miR-218-5p
- hsa-miR-224-5p
- hsa-miR-26b-3p
- hsa-miR-30a-5p
- hsa-miR-3161
- hsa-miR-3188
- hsa-miR-342-3p
- hsa-miR-362-5p
- hsa-miR-3692-3p
- hsa-miR-373-3p
- hsa-miR-377-3p
- hsa-miR-424-5p
- hsa-miR-4251
- hsa-miR-4262
- hsa-miR-4275
- hsa-miR-4326
- hsa-miR-4328
- hsa-miR-4438
- hsa-miR-451b
- hsa-miR-4524b-3p
- hsa-miR-455-5p
- hsa-miR-4668-3p
- hsa-miR-4668-5p
- hsa-miR-4713-5p
- hsa-miR-4729
- hsa-miR-496
- hsa-miR-497-5p
- hsa-miR-499b-5p
- hsa-miR-500a-5p
- hsa-miR-500b-3p
- hsa-miR-500b-5p
- hsa-miR-520c-3p
- hsa-miR-532-3p
- hsa-miR-539-5p
- hsa-miR-548at-5p
- hsa-miR-548c-3p
- hsa-miR-550a-3-5p
- hsa-miR-550a-5p
- hsa-miR-550b-2-5p
- hsa-miR-5571-3p
- hsa-miR-5583-3p
- hsa-miR-5696
- hsa-miR-579-3p
- hsa-miR-580-3p
- hsa-miR-599
- hsa-miR-627-3p
- hsa-miR-6504-3p
- hsa-miR-6505-5p
- hsa-miR-664a-3p
- hsa-miR-664b-3p
- hsa-miR-670-3p
- hsa-miR-6770-5p
- hsa-miR-6794-3p
- hsa-miR-6807-5p
- hsa-miR-6838-5p
- hsa-miR-6849-3p
- hsa-miR-6884-3p
- hsa-miR-7151-3p
- hsa-miR-744-5p
- hsa-miR-8485
- hsa-miR-874-5p
- hsa-miR-877-3p
- hsa-miR-877-5p
- hsa-miR-98-5p
- hsa-miR-99a-5p
- hsa-miR-99b-5p
